Organism: Homo sapiens
Source: DSigDB
Evidence: Therapeutic Target Database

Inhibitor (4):
- AKT1 (AKT serine/threonine kinase 1)
- AKT2 (AKT serine/threonine kinase 2)
- AKT3 (AKT serine/threonine kinase 3)
- PDPK1 (3-phosphoinositide dependent protein kinase 1)

Compound: BX-517
